Structure: trunk dermomyotome
Species: Mus musculus
Database: Alliance of Genome Resources curated wild-type expression
Identifier: EMAPA:29695
Parent terms: is a dermomyotome; part of trunk somite
Child terms with annotated genes: somite 05 dermomyotome (1); somite 09 dermomyotome (2); somite 10 dermomyotome (2); somite 11 dermomyotome (4); somite 12 dermomyotome (4); somite 13 dermomyotome (1); somite 14 dermomyotome (1); trunk dermatome (3); trunk myotome (44)
Aspect: anatomical structure

Genes expressed here (116):
- Acta1 (actin alpha 1, skeletal muscle): (TS14, immunohistochemistry) PMID:1893870; (TS19, immunohistochemistry) PMID:1893870
- Actc1 (actin, alpha, cardiac muscle 1): (TS19, immunohistochemistry) PMID:1893870; (TS14, immunohistochemistry) PMID:1893870; 4 more
- Adam12 (ADAM metallopeptidase domain 12): (TS17, RNA in situ) PMID:9622634; (TS19, RNA in situ) PMID:9622634
- Adam19 (ADAM metallopeptidase domain 19): (TS19, RNA in situ) PMID:9622634
- Aebp1 (AE binding protein 1): (TS15, immunohistochemistry) PMID:15749083
- Ambp (alpha 1 microglobulin/bikunin precursor): (TS17, immunohistochemistry) PMID:12204273
- Apod (apolipoprotein D): (TS17, RNA in situ) PMID:11744388
- Arid5b (AT-rich interaction domain 5B): (TS16, RNA in situ) PMID:11404092; (TS17, RNA in situ) PMID:11404092; 1 more
- Arl4a (ADP-ribosylation factor-like 4A): (TS15, RNA in situ) PMID:12781685
- Bhlhe41 (basic helix-loop-helix family, member e41): (TS17, RNA in situ) PMID:12175508; (TS19, RNA in situ) PMID:12175508
- Boc (BOC cell adhesion associated, oncogene regulated): (TS15, RNA in situ) PMID:11891987; (TS17, RNA in situ) PMID:11891987
- Cdx1 (caudal type homeobox 1): (TS15, immunohistochemistry) PMID:7900985; (TS15, RNA in situ) PMID:11784033
- Crabp1 (cellular retinoic acid binding protein I): (TS15, RNA in situ) PMID:1333403
- Crabp2 (cellular retinoic acid binding protein II): (TS17, RNA in situ) PMID:1333403
- Daam2 (dishevelled associated activator of morphogenesis 2): (TS15, RNA in situ) PMID:15533824
- Des (desmin): (TS19, immunohistochemistry) PMID:12798290; (TS17, immunohistochemistry) PMID:12798290
- Dlg1 (discs large MAGUK scaffold protein 1): (TS15, knock-in reporter) PMID:11238884
- Dync1i1 (dynein cytoplasmic 1 intermediate chain 1): (TS19, RNA in situ) PMID:10049579
- Egfl6 (EGF-like-domain, multiple 6): (TS19, RNA in situ) PMID:11044626; (TS17, RNA in situ) PMID:11044626
- Egln3 (egl-9 family hypoxia-inducible factor 3): (TS17, immunohistochemistry) PMID:10543731
- En1 (engrailed 1): (TS15, RNA in situ) PMID:2908202; (TS17, RNA in situ) PMID:2908202; 1 more
- En2 (engrailed 2): (TS16, immunohistochemistry) PMID:11804784
- Eya4 (EYA transcriptional coactivator and phosphatase 4): (TS19, RNA in situ) PMID:9887327
- Fat1 (FAT atypical cadherin 1): (TS16, RNA in situ) PMID:10741417; (TS17, RNA in situ) PMID:10741417
- Fgf10 (fibroblast growth factor 10): (TS17, RNA in situ) PMID:11782400
- Fgf4 (fibroblast growth factor 4): (TS19, RNA in situ) PMID:7684245
- Fgf5 (fibroblast growth factor 5): (TS19, RNA in situ) PMID:7684245
- Fgf6 (fibroblast growth factor 6): (TS15, RNA in situ) PMID:8223280; (TS17, RNA in situ) PMID:8223280; 1 more
- Fgf8 (fibroblast growth factor 8): (TS15, RNA in situ) PMID:11493522
- Flnc (filamin C, gamma): (TS17, RNA in situ) PMID:10679933
- Flrt3 (fibronectin leucine rich transmembrane protein 3): (TS18, RNA in situ) PMID:16872596
- Fn1 (fibronectin 1): (TS19, immunohistochemistry) PMID:15739233
- Foxc1 (forkhead box C1): (TS15, RNA in situ) PMID:10364424
- Foxc2 (forkhead box C2): (TS17, RNA in situ) PMID:10364424
- Foxk1 (forkhead box K1): (TS17, immunohistochemistry) PMID:12798290; (TS19, immunohistochemistry) PMID:12798290
- Foxo1 (forkhead box O1): (TS14, knock-in reporter) PMID:21397048
- Fst (follistatin): (TS14, RNA in situ) PMID:24514266; (TS15, RNA in situ) PMID:24514266
- Gbx1 (gastrulation brain homeobox 1): (TS17, RNA in situ) PMID:12799077
- Gja1 (gap junction protein, alpha 1): (TS16, immunohistochemistry) PMID:1315676; (TS19, immunohistochemistry) PMID:1315676; 3 more
- Gnas (GNAS complex locus): (TS19, RNA in situ) PMID:11118888
- Grem1 (gremlin 1, DAN family BMP antagonist): (TS15, RNA in situ) PMID:10208746; (TS17, RNA in situ) PMID:10208746
- Hes6 (hairy and enhancer of split 6): (TS15, RNA in situ) PMID:10906477; (TS19, RNA in situ) PMID:11044617; 1 more
- Hipk2 (homeodomain interacting protein kinase 2): (TS15, RNA in situ) PMID:16537918
- Hoxb4 (homeobox B4): (TS17, immunohistochemistry) PMID:12736215; (TS17, RNA in situ) PMID:12736215
- Igdcc4 (immunoglobulin superfamily, DCC subclass, member 4): (TS17, RNA in situ) PMID:10708514
- Itga4 (integrin alpha 4): (TS19, immunohistochemistry) PMID:15739233
- Itga5 (integrin alpha 5 (fibronectin receptor alpha)): (TS19, RNA in situ) PMID:15739233; (TS15, immunohistochemistry) PMID:9334279
- Itga6 (integrin alpha 6): (TS15, RNA in situ) PMID:14516674; (TS19, immunohistochemistry) PMID:15739233
- Itga7 (integrin alpha 7): (TS19, immunohistochemistry) PMID:15739233
- Kitl (kit ligand): (TS17, immunohistochemistry) PMID:8806824; (TS18, immunohistochemistry) PMID:8806824; 1 more
- Lama2 (laminin, alpha 2): (TS19, immunohistochemistry) PMID:15739233
- Lbx1 (ladybird homeobox 1): (TS15, knock-in reporter) PMID:10603359
- Lfng (LFNG O-fucosylpeptide 3-beta-N-acetylglucosaminyltransferase): (TS17, RNA in situ) PMID:9187150
- Lingo1 (leucine rich repeat and Ig domain containing 1): (TS15, RNA in situ) PMID:18297755; (TS17, RNA in situ) PMID:18297755; 1 more
- Mab21l2 (mab-21-like 2): (TS18, RNA in situ) PMID:10495284
- Meox1 (mesenchyme homeobox 1): (TS17, immunohistochemistry) PMID:9032023; (TS15, RNA in situ) PMID:1363541; 1 more
- Meox2 (mesenchyme homeobox 2): (TS19, immunohistochemistry) PMID:9032023
- Mest (mesoderm specific transcript): (TS15, RNA in situ) PMID:12781685
- Met (met proto-oncogene, receptor tyrosine kinase): (TS17, RNA in situ) PMID:10208749; (TS15, RNA in situ) PMID:8681797; 2 more
- Mkx (mohawk homeobox): (TS16, RNA in situ) PMID:16426902; (TS19, RNA in situ) PMID:16426902; 2 more
- Msc (musculin): (TS17, RNA in situ) PMID:9767165; (TS19, RNA in situ) PMID:9767165
- Msx1 (msh homeobox 1): (TS16, RNA in situ) PMID:9106164; (TS15, knock-in reporter) PMID:10331980
- Musk (muscle, skeletal, receptor tyrosine kinase): (TS17, RNA in situ) PMID:7624144
- Myf5 (myogenic factor 5): (TS17, knock-in reporter) PMID:12798290; (TS19, knock-in reporter) PMID:12798290; 13 more
- Myf6 (myogenic factor 6): (TS15, RNA in situ) PMID:12204280
- Myod1 (myogenic differentiation 1): (TS19, immunohistochemistry) PMID:12798290; (TS17, immunohistochemistry) PMID:12798290; 5 more
- Myog (myogenin): (TS15, RNA in situ) PMID:11493522; (TS15, RNA in situ) PMID:9622634; 10 more
- Nbl1 (NBL1, DAN family BMP antagonist): (TS15, RNA in situ) PMID:10208746; (TS17, RNA in situ) PMID:10208746
- Ncam1 (neural cell adhesion molecule 1): (TS14, RNA in situ) PMID:8330525
- Neb (nebulin): (TS17, immunohistochemistry) PMID:7720554
- Nes (nestin): (TS17, immunohistochemistry) PMID:8088440; (TS17, immunohistochemistry) PMID:12798290; 2 more
- Nrk (Nik related kinase): (TS17, RNA in situ) PMID:10559491
- Pax3 (paired box 3): (TS14, RNA in situ) PMID:10545229; (TS15, RNA in situ) PMID:10411402; 22 more
- Pax7 (paired box 7): (TS19, immunohistochemistry) PMID:10079229; (TS15, RNA in situ) PMID:8631247; 3 more
- Pdgfa (platelet derived growth factor, alpha): (TS15, RNA in situ) PMID:11060232; (TS19, RNA in situ) PMID:1451656; 4 more
- Pdgfra (platelet derived growth factor receptor, alpha polypeptide): (TS17, RNA in situ) PMID:1451656; (TS17, RNA in situ) PMID:15979417; 3 more
- Pitrm1 (pitrilysin metallepetidase 1): (TS19, RNA in situ) PMID:19877269
- Pitx2 (paired-like homeodomain transcription factor 2): (TS17, knock-in reporter) PMID:17166778
- Prdm1 (PR domain containing 1, with ZNF domain): (TS16, immunohistochemistry) PMID:12204275; (TS18, immunohistochemistry) PMID:12204275; 1 more
- Prtg (protogenin): (TS15, RNA in situ) PMID:16881056
- Rgma (repulsive guidance molecule family member A): (TS17, RNA in situ) PMID:14678836
- Rock2 (Rho-associated coiled-coil containing protein kinase 2): (TS19, knock-in reporter) PMID:17606625
- Ror1 (receptor tyrosine kinase-like orphan receptor 1): (TS17, RNA in situ) PMID:11429290
- Ror2 (receptor tyrosine kinase-like orphan receptor 2): (TS17, RNA in situ) PMID:11429290
- Scube1 (signal peptide, CUB domain, EGF-like 1): (TS17, RNA in situ) PMID:11087664; (TS15, RNA in situ) PMID:11087664
- Scube3 (signal peptide, CUB domain, EGF-like 3): (TS17, RNA in situ) PMID:17258941; (TS15, RNA in situ) PMID:17258941
- Selenop (selenoprotein P): (TS15, RNA in situ) PMID:12781685
- Sema3a (sema domain, immunoglobulin domain (Ig), short basic domain, secreted, (semaphorin) 3A): (TS18, RNA in situ) PMID:8817451; (TS16, RNA in situ) PMID:8817451; 2 more
- Sema3c (sema domain, immunoglobulin domain (Ig), short basic domain, secreted, (semaphorin) 3C): (TS17, RNA in situ) PMID:8817451
- Sema5a (sema domain, seven thrombospondin repeats (type 1 and type 1-like), transmembrane domain (TM) and short cytoplasmic domain, (semaphorin) 5A): (TS17, RNA in situ) PMID:8817451; (TS16, RNA in situ) PMID:8817451; 1 more
- Sfrp1 (secreted frizzled-related protein 1): (TS15, RNA in situ) PMID:10654605
- Sfrp2 (secreted frizzled-related protein 2): (TS15, RNA in situ) PMID:10654605
- Sim1 (single-minded family bHLH transcription factor 1): (TS15, RNA in situ) PMID:8631247
- Six4 (sine oculis-related homeobox 4): (TS18, immunohistochemistry) PMID:12668636
- Snai1 (snail family zinc finger 1): (TS15, RNA in situ) PMID:1295727
- Sox9 (SRY (sex determining region Y)-box 9): (TS15, RNA in situ) PMID:9119111
- Sparcl1 (SPARC-like 1): (TS15, RNA in situ) PMID:9732554
- Spry4 (sprouty RTK signaling antagonist 4): (TS19, RNA in situ) PMID:10330503
- Tcf15 (transcription factor 15): (TS17, RNA in situ) PMID:10208749; (TS19, RNA in situ) PMID:10208749
- Tgfb2 (transforming growth factor, beta 2): (TS17, RNA in situ) PMID:7687212
- Tle3 (transducin-like enhancer of split 3): (TS15, RNA in situ) PMID:8892234; (TS17, RNA in situ) PMID:8645603
- Tle4 (transducin-like enhancer of split 4): (TS14, RNA in situ) PMID:8892234
- Tle5 (TLE family member 5, transcriptional modulator): (TS15, RNA in situ) PMID:8892234
- Tmod1 (tropomodulin 1): (TS19, RNA in situ) PMID:7851652
- Tnfrsf19 (tumor necrosis factor receptor superfamily, member 19): (TS15, RNA in situ) PMID:12781685
- Trim54 (tripartite motif-containing 54): (TS17, RNA in situ) PMID:10953002
- Tshz1 (teashirt zinc finger family member 1): (TS18, RNA in situ) PMID:10704881
- Ttn (titin): (TS17, immunohistochemistry) PMID:7720554
- Twist1 (twist basic helix-loop-helix transcription factor 1): (TS17, RNA in situ) PMID:7958419
- Twist2 (twist basic helix-loop-helix transcription factor 2): (TS19, RNA in situ) PMID:11044626
- Uncx (UNC homeobox): (TS15, RNA in situ) PMID:10879540
- Vgll3 (vestigial like family member 3): (TS15, RNA in situ) PMID:19118645
- Vtn (vitronectin): (TS17, RNA in situ) PMID:7544171
- Wnt16 (WNT family member 16): (TS19, RNA in situ) PMID:18364260
- Yaf2 (YY1 associated factor 2): (TS16, RNA in situ) PMID:14557078
- Zfp24 (zinc finger protein 24): (TS17, RNA in situ) PMID:18096443

Further genes annotated to more specific terms (29):
- Hipk3 (homeodomain interacting protein kinase 3)
- Rbm24 (RNA binding motif protein 24)
- Zeb1 (zinc finger E-box binding homeobox 1)
- Dmd (dystrophin, muscular dystrophy)
- Fgf7 (fibroblast growth factor 7)
- Cdkn1b (cyclin dependent kinase inhibitor 1B)
- Adss1 (adenylosuccinate synthase 1)
- Bcor (BCL6 interacting corepressor)
- Ippk (inositol 1,3,4,5,6-pentakisphosphate 2-kinase)
- Popdc2 (popeye domain containing 2)
- Fzd9 (frizzled class receptor 9)
- Hdac9 (histone deacetylase 9)
- Mylpf (myosin light chain, phosphorylatable, fast skeletal muscle)
- Meis2 (Meis homeobox 2)
- Hacd1 (3-hydroxyacyl-CoA dehydratase 1)
- Lgals1 (lectin, galactose binding, soluble 1)
- Actn2 (actinin alpha 2)
- Efna3 (ephrin A3)
- Synm (synemin, intermediate filament protein)
- Pdgfc (platelet-derived growth factor, C polypeptide)
- Rbp7 (retinol binding protein 7, cellular)
- Nfix (nuclear factor I/X)
- Actn3 (actinin alpha 3)
- Kremen1 (kringle containing transmembrane protein 1)
- Dll1 (delta like canonical Notch ligand 1)
- Cryab (crystallin, alpha B)
- Ankrd2 (ankyrin repeat domain 2)
- Myot (myotilin)
- Tes (testin LIM domain protein)
